Gene set: Hirschsprung's disease
Species: Homo sapiens
Database: Enrichr library Rare Diseases GeneRIF ARCHS4 Predictions
Set type: genes associated with a disease
Resource: https://www.ncbi.nlm.nih.gov/gene/about-generif

Genes (200):
ABL1 ACAP3 ADAMTS7 ADCY6 ADD1 ADGRL1 AFAP1 AFDN AFF4 AGAP1 AGRN ANKRD52 AP3D1 APP ARHGAP21 ARHGAP35 ARHGEF11 ARHGEF12 ARHGEF17 ATN1 ATP2A2 ATRN ATXN7L3 B4GALNT4 BAG6
BCAR1 BMPR2 BTBD2 C14orf132 CACNA1H CAMSAP3 CD276 CDC42BPB CELSR2 CELSR3 CENPB CEP170 CEP170B CHPF CIC CLIP2 CNOT12 COL16A1 COL18A1 CSNK1E CTIF CTNND1 DAB2IP DAG1 DBN1
DCHS1 DCTN1 DDR1 DENND2B DLG5 DPYSL3 DVL3 DYNC1H1 DYNC1LI2 EPN1 ERF EXOC7 FAM168A FAM168B FBXL19 FKBP10 FSCN1 GBF1 GDI1 GNB1 GPC1 GPR107 GPSM1 GTF2I GTF3C1
HDLBP HECTD4 HS6ST1 IGSF3 INPPL1 INTS1 IRS1 KDM5C KIF1B KIF1C KIF26B KIRREL1 KLC2 LAMB2 LAMC1 LLGL1 LRP1 LRP5 LSS LTBP3 LZTS2 MAP4 MAP4K4 MAST2 MEGF8
MGRN1 MICAL3 MLLT1 MPRIP MRC2 MTA1 MTCL2 MTSS2 NCAM1 NCKAP5L NCOR2 NDST1 NEO1 NEURL4 NFE2L1 NLGN2 NUMA1 OBSL1 PAFAH1B1 PHLDB1 PIK3R2 PKD1 PKD1P1 PLCG1 PLEKHA6
PLEKHG5 PLXNA1 PLXNA3 PLXNB1 PLXNB2 PRR12 PRRC2A PRRC2B PTK7 PTMS PTOV1 PTPN23 PTPRK PTPRS PXDN RAB11FIP3 RAI1 RBFOX2 RERE RHBDF1 RP11-958N24.1 RUSC2 SASH1 SBF1 SCAF1
SCARF2 SCRIB SEC16A SELENON SERPINH1 SGSM2 SH3BP4 SH3PXD2A SH3PXD2B SIN3B SKI SLC12A4 SLC4A2 SMARCA4 SNX33 SPTAN1 SPTBN1 SPTBN2 SRCAP SREBF2 STRN4 SYNGAP1 TAOK2 TBC1D16 TBC1D9B
TEAD1 TIMP2 TMEM132A TMEM184B TMEM63B TNPO2 TNRC18 TRIO TSC2 TSPAN9 TTYH3 UBA1 VANGL2 VAV2 WDFY3 WIZ WNK2 ZBTB12 ZC3H7B ZCCHC14 ZFYVE9 ZMIZ1 ZNF358 ZNF704 ZSWIM8
